# positive regulation of glomerular filtration

Organism: Homo sapiens
Source: Gene Ontology annotations
Aspect: biological process
Evidence codes: IEA electronic annotation; ISS sequence or structural similarity

Any process that activates or increases the frequency, rate or extent of glomerular filtration. Glomerular filtration is the process whereby blood is filtered by the glomerulus into the renal tubule.

Genes annotated directly (3):
- F2RL1 (F2R like trypsin receptor 1): involved in, ISS; IEA
- GAS6 (growth arrest specific 6): involved in, ISS; IEA
- PDGFB (platelet derived growth factor subunit B): involved in, ISS

Identifier: GO:0003104
Parent terms: is a regulation of glomerular filtration; is a positive regulation of multicellular organismal process
Regulates: positively regulates glomerular filtration
